# Stromal cell:Amniotic Membrane

Organism: Homo sapiens
Source: Enrichr library CellMarker Augmented 2021
Set type: marker genes of a cell type
Resource: http://biocc.hrbmu.edu.cn/CellMarker/

Genes (96):
- NLRP1 (NLR family pyrin domain containing 1)
- CHST2 (carbohydrate sulfotransferase 2)
- ANXA1 (annexin A1)
- TRPV2 (transient receptor potential cation channel subfamily V member 2)
- SRGN (serglycin)
- TIMP1 (TIMP metallopeptidase inhibitor 1)
- MRC2 (mannose receptor C-type 2)
- KCTD12 (potassium channel tetramerization domain containing 12)
- ENG (endoglin)
- FYN (FYN proto-oncogene, Src family tyrosine kinase)
- PPP1R18 (protein phosphatase 1 regulatory subunit 18)
- RASA3 (RAS p21 protein activator 3)
- HEG1 (heart development protein with EGF like domains 1)
- DOCK10 (dedicator of cytokinesis 10)
- ADAMTS10 (ADAM metallopeptidase with thrombospondin type 1 motif 10)
- CELF2 (CUGBP Elav-like family member 2)
- FLI1 (Fli-1 proto-oncogene, ETS transcription factor)
- SYT11 (synaptotagmin 11)
- DOCK11 (dedicator of cytokinesis 11)
- RAB34 (RAB34, member RAS oncogene family)
- HLX (H2.0 like homeobox)
- AGPAT4 (1-acylglycerol-3-phosphate O-acyltransferase 4)
- JAZF1 (JAZF zinc finger 1)
- WIPF1 (WAS/WASL interacting protein family member 1)
- TSHZ3 (teashirt zinc finger homeobox 3)
- FMNL3 (formin like 3)
- ITGA4 (integrin subunit alpha 4)
- GLIPR2 (GLI pathogenesis related 2)
- MSC (musculin)
- MMP2 (matrix metallopeptidase 2)
- RECK (reversion inducing cysteine rich protein with kazal motifs)
- ITGA5 (integrin subunit alpha 5)
- MDFIC (MyoD family inhibitor domain containing)
- SOCS3 (suppressor of cytokine signaling 3)
- SH3GLB1 (SH3 domain containing GRB2 like, endophilin B1)
- PTX3 (pentraxin 3)
- ITGB3 (integrin subunit beta 3)
- TUBA1A (tubulin alpha 1a)
- GLIPR1 (GLI pathogenesis related 1)
- CYBRD1 (cytochrome b reductase 1)
- AKT3 (AKT serine/threonine kinase 3)
- P3H1 (prolyl 3-hydroxylase 1)
- NID1 (nidogen 1)
- CDC42EP3 (CDC42 effector protein 3)
- PLEKHO1 (pleckstrin homology domain containing O1)
- SH2B3 (SH2B adaptor protein 3)
- LGALS1 (galectin 1)
- CSF1 (colony stimulating factor 1)
- OLFML2B (olfactomedin like 2B)
- SLFN12 (schlafen family member 12)
- BNC2 (basonuclin zinc finger protein 2)
- LBH (LBH regulator of Wnt signaling pathway)
- IFI16 (interferon gamma inducible protein 16)
- ITPRIP (inositol 1,4,5-trisphosphate receptor interacting protein)
- GNB4 (G protein subunit beta 4)
- ZEB1 (zinc finger E-box binding homeobox 1)
- CCL2 (C-C motif chemokine ligand 2)
- FHL1 (four and a half LIM domains 1)
- ADAM12 (ADAM metallopeptidase domain 12)
- GNG2 (G protein subunit gamma 2)
- PRDM8 (PR/SET domain 8)
- DENND5A (DENN domain containing 5A)
- ETS1 (ETS proto-oncogene 1, transcription factor)
- COL6A2 (collagen type VI alpha 2 chain)
- GSPT2 (G1 to S phase transition 2)
- TNFAIP6 (TNF alpha induced protein 6)
- IGFBP7 (insulin like growth factor binding protein 7)
- CMTM3 (CKLF like MARVEL transmembrane domain containing 3)
- CNRIP1 (cannabinoid receptor interacting protein 1)
- MSN (moesin)
- SH3RF3 (SH3 domain containing ring finger 3)
- PLEKHO2 (pleckstrin homology domain containing O2)
- STK32B (serine/threonine kinase 32B)
- SLC2A3 (solute carrier family 2 member 3)
- ANXA6 (annexin A6)
- ARHGAP31 (Rho GTPase activating protein 31)
- ANTXR2 (ANTXR cell adhesion molecule 2)
- GNG11 (G protein subunit gamma 11)
- GYPC (glycophorin C (Gerbich blood group))
- GNAI2 (G protein subunit alpha i2)
- VIM (vimentin)
- RFTN1 (raftlin, lipid raft linker 1)
- GSTP1 (glutathione S-transferase pi 1)
- CHST11 (carbohydrate sulfotransferase 11)
- EMP3 (epithelial membrane protein 3 (MAM blood group))
- TLN1 (talin 1)
- AKR1B1 (aldo-keto reductase family 1 member B)
- EFEMP2 (EGF-like fibulin extracellular matrix protein 2)
- ZEB2 (zinc finger E-box binding homeobox 2)
- IFFO1 (intermediate filament family orphan 1)
- RCN3 (reticulocalbin 3)
- LIX1L (limb and CNS expressed 1 like)
- PDCD1LG2 (programmed cell death 1 ligand 2)
- SPARC (secreted protein acidic and cysteine rich)
- S1PR1 (sphingosine-1-phosphate receptor 1)
- QKI (QKI, KH domain containing RNA binding)
